cellular response to glucose stimulus
Mus musculus, Gene Ontology annotations

Any process that results in a change in state or activity of a cell (in terms of movement, secretion, enzyme production, gene expression, etc.) as a result of a glucose stimulus.

Identifier: GO:0071333
Parent terms: is a intracellular glucose homeostasis; is a response to glucose; is a cellular response to hexose stimulus
Child terms with annotated genes: glucose mediated signaling pathway (7); insulin secretion involved in cellular response to glucose stimulus (16)
Aspect: biological process
Evidence codes: IBA biological aspect of ancestor; IDA direct assay; IEA electronic annotation; IGI genetic interaction; IMP mutant phenotype; ISO sequence orthology; ISS sequence or structural similarity

Genes annotated directly (43):
- Adcy8 (adenylate cyclase 8): involved in, ISS; ISO
- Ang2 (angiogenin, ribonuclease A family, member 2): acts upstream of or within, IDA PMID:17670746
- Cyp7a1 (cytochrome P450, family 7, subfamily a, polypeptide 1): involved in, IEA; ISS; ISO
- Ern1 (endoplasmic reticulum to nucleus signalling 1): involved in, IEA; ISO
- Gas6 (growth arrest specific 6): involved in, ISS; ISO; IEA
- Gper1 (G protein-coupled estrogen receptor 1): involved in, IDA PMID:21673097
- Icam1 (intercellular adhesion molecule 1): acts upstream of or within, IDA PMID:17670746 | involved in, IEA
- Igf1 (insulin-like growth factor 1): acts upstream of or within, IDA PMID:21677284
- Igf1r (insulin-like growth factor I receptor): acts upstream of or within, IMP PMID:21677284 | involved in, IBA; IEA
- Kat5 (K(lysine) acetyltransferase 5): involved in, IMP PMID:30655546
- Kcnb1 (potassium voltage gated channel, Shab-related subfamily, member 1): involved in, IDA PMID:17767909
- Lin28a (lin-28 homolog A): involved in, IMP (occurs in skeletal muscle tissue) PMID:21962509
- Mir130a (microRNA 130a): acts upstream of or within, IDA PMID:20417623
- Mir192 (microRNA 192): acts upstream of or within, IDA PMID:20417623
- Mir200a (microRNA 200a): acts upstream of or within, IDA PMID:20417623
- Mir27a (microRNA 27a): acts upstream of or within, IDA PMID:20417623
- Mir320 (microRNA 320): acts upstream of or within, IDA PMID:20417623 | involved in, IEA
- Mir337 (microRNA 337): acts upstream of or within, IDA PMID:20417623 | involved in, IEA
- Mir369 (microRNA 369): acts upstream of or within, IDA PMID:20417623
- Mir379 (microRNA 379): acts upstream of or within, IDA PMID:20417623
- Mir410 (microRNA 410): acts upstream of or within, IDA PMID:20417623
- Mir532 (microRNA 532): acts upstream of or within, IDA PMID:20417623
- Ogt (O-linked N-acetylglucosamine (GlcNAc) transferase (UDP-N-acetylglucosamine:polypeptide-N-acetylglucosaminyl transferase)): involved in, ISS; ISO; IEA
- Pax2 (paired box 2): involved in, IMP PMID:17357786
- Pck1 (phosphoenolpyruvate carboxykinase 1, cytosolic): involved in, ISS; IBA; ISO; IEA
- Pck2 (phosphoenolpyruvate carboxykinase 2 (mitochondrial)): involved in, IBA; IEA
- Pik3ca (phosphatidylinositol-4,5-bisphosphate 3-kinase catalytic subunit alpha): acts upstream of or within, IMP PMID:24691033
- Prkaa1 (protein kinase, AMP-activated, alpha 1 catalytic subunit): involved in, IGI with Prkaa2 (occurs in axon; occurs in hippocampal neuron; occurs in dendrite; occurs in hippocampal neuron; occurs in neuronal cell body) PMID:25788287; ISO; IEA
- Prkaa2 (protein kinase, AMP-activated, alpha 2 catalytic subunit): involved in, IGI with Prkaa1 (occurs in axon; occurs in hippocampal neuron; occurs in dendrite; occurs in hippocampal neuron; occurs in neuronal cell body) PMID:25788287; ISO; IEA
- Prkaca (protein kinase, cAMP dependent, catalytic, alpha): involved in, IEA; ISO
- Rack1 (receptor for activated C kinase 1): involved in, IEA; ISO
- Rptor (regulatory associated protein of MTOR, complex 1): involved in, ISS; ISO
- Sin3a (SIN3 transcription regulator family member A): acts upstream of or within, IDA PMID:17670746
- Slc12a6 (solute carrier family 12, member 6): involved in, IDA PMID:24089410
- Slc12a7 (solute carrier family 12, member 7): involved in, IDA PMID:24089410
- Slc39a14 (solute carrier family 39 (zinc transporter), member 14): involved in, IDA PMID:27703010
- Sox4 (SRY (sex determining region Y)-box 4): involved in, IMP PMID:18477811
- Ucp2 (uncoupling protein 2 (mitochondrial, proton carrier)): involved in, IMP PMID:26919426; IEA
- Usf1 (upstream transcription factor 1): involved in, IMP PMID:9890958; IEA; ISO
- Usf2 (upstream transcription factor 2): involved in, IMP PMID:9890958; IEA; ISO
- Vcam1 (vascular cell adhesion molecule 1): acts upstream of or within, IDA PMID:17670746
- Xbp1 (X-box binding protein 1): involved in, IDA PMID:18556558
- Zbtb20 (zinc finger and BTB domain containing 20): involved in, IMP PMID:28327662

Genes annotated directly: involved in, IEA (23):
- Casr (calcium-sensing receptor)
- Ccl2 (C-C motif chemokine ligand 2)
- Col1a1 (collagen, type I, alpha 1)
- Cyba (cytochrome b-245, alpha polypeptide)
- Endog (endonuclease G)
- Foxo3 (forkhead box O3)
- Gata4 (GATA binding protein 4)
- Gclc (glutamate-cysteine ligase, catalytic subunit)
- Gclm (glutamate-cysteine ligase, modifier subunit)
- Ghrhr (growth hormone releasing hormone receptor)
- Ins1 (insulin I)
- Irs2 (insulin receptor substrate 2)
- Kcnj11 (potassium inwardly rectifying channel, subfamily J, member 11)
- Ncf1 (neutrophil cytosolic factor 1)
- Nppa (natriuretic peptide type A)
- Nptx1 (neuronal pentraxin 1)
- Serpinf1 (serine (or cysteine) peptidase inhibitor, clade F, member 1)
- Slc29a1 (solute carrier family 29 (nucleoside transporters), member 1)
- Smad3 (SMAD family member 3)
- Srf (serum response factor)
- Star (steroidogenic acute regulatory protein)
- Tcam1 (testicular cell adhesion molecule 1)
- Tgfb1 (transforming growth factor, beta 1)

Genes annotated directly: involved in, ISO (11):
Apoc3, Aacs, Neurod1, Mlxipl, Aqp4, Grk2, Trem2, Unc13b, Rab34, Tra2b, Ppp3ca

Genes annotated directly: involved in, ISO; IEA (4):
Gpx1 Hnf1a Oprk1 Smad4

Further genes annotated to more specific terms (18):
Rab11b, Cpe, Rbm4, Pdx1, Ptprn, Ccdc186, Rab11fip2, Ptprn2, Syt4, Syt13, Raf1, Ager, Foxa2, Fshr, Cga, Fshb, Selenot, Rab11fip5
